Transcription factor: ZFP41 (ZFP41 zinc finger protein)
Species: Homo sapiens
Database: ChEA3 tissue library, circulatory
Content: genes co-expressed with the factor in samples of this tissue

Co-expressed genes (300):
MAP3K10, RPTOR, ATP13A1, ZNF319, IRF2BP1, MAPK7, ADAMTS13, CEP170B, RHBDD3, PPP1R3F, PHC1P1, WDR81, METTL25B, C17orf100, EVI5L, VPS9D1, CBARP, ZNF316, RAI1, FLYWCH1, CARD9, FAM53A, SMG6, HGS, ABCD1,
DAGLA, MIER2, ZNF696, SCAF1, ZNF653, CFAP410, TTLL11, HSD17B1, UBE2O, SLC38A10, TMCC2, PHRF1, TAB1, TEKTIP1, ABHD8, CCDC183, TSSK6, ZNF425, SPPL2B, SCNN1D, FOXO3B, AC005077.14, ZBTB7B, ASMTL, TMEM115,
CAMTA2, LRSAM1, PPP1R37, NPHP4, KCTD13, NCOR2, TPRN, ZNF865, AP5Z1, ZER1, ZNF768, NEURL4, TICAM1, VPS37D, ZNF837, ZNF517, USP20, CACTIN, DUSP8P5, HSD17B1P1, OSBPL5, RFNG, NLGN2, ZNF446, PARS2,
CTC-281F24.5, CC2D1A, RBCK1, NDOR1, ZNF628, FBF1, CCDC154, INF2, RNF123, ANKRD24, ATP5MF-PTCD1, BAHD1, LOXL2, TBKBP1, CCDC71, CACNB1, ACAP3, SRC, SLC38A12, P4HB, MED25, GJD3, CEL, RNF31, ALOX12,
KLHL26, RP11-1212A22.1, MICALL1, WDR24, TRIP6, ABHD16B, ZBTB45, ZNF512B, PPP1R12C, ERBB2, SPRN, ATG2A, HEXIM2, SLC45A1, PCNX3, PPAN-P2RY11, TSSK5P, PPP6R1, UPF1, MAN2B1, CSNK1D, GRINA, B3GALT6, ZFPM1, USP19,
ZBTB42, INTS1, BCORL1, SNPH, SLC9A5, GLI4, FRS3, SPATA25, RUSF1, MED16, SBNO2, PLEKHM2, PRICKLE3, IQCE, SSH3, NLRX1, APC2, CHPF2, GGN, SLC33A2, THAP8, SDF4, AC112497.1, C22orf23, SUPT5H,
MGRN1, C11orf91, CPLANE2, ZSWIM8, LRRC14, KIF7, NCKAP5L, GDF1, SEC16A, ARHGAP39, ZDHHC1, INPPL1, TRIM62, FAAP100, FKRP, KRTAP5-2, RP5-1187M17.10, PLD3, ZNF142, RAB11FIP5, XAB2, SGTA, UNC93B1, TECPR2, PCSK4,
TBC1D10B, PFN1P6, RP11-927P21.7, KATNIP, PTDSS2, CLCN7, RP11-599B13.6, FZR1, SPHK2, KLHL25, REXO4, ZNF777, CLSTN1, RP11-330H6.5, R3HDM4, ESS2, ZNF574, AC004754.3, PIGZ, CYSRT1, MADCAM1, PLCH2, LMTK3, TMEM129, FHIP2B,
AP3D1, SOX15, ZNF646, ZNF687, GPSM1, ZGLP1, TEPSIN, ZNF668, TBC1D3P5, INPP5J, DGCR2, RHBDL1, HDAC11, LZTS2, PDLIM4, SLC4A2, CLDN15, MAP7D1, NACAD, ZBTB48, ZNHIT2, SCRIB, ZNF213, RP4-740C4.5, DNAAF19,
SCAMP4, MYPOP, P3H4, HIRA, ASIC3, TMEM161A, DHX34, ANO7L1, GRN, RP11-216L13.17, KIF28P, DNASE1L2, UNKL, MED15, GAMT, SIN3B, VAV2, FKBP8, HSFX1, TMEM259, NFKBIL1, ZC3H3, INCA1, PLXNB2, TFE3,
BTBD2, TTC36, ZNF205, PLOD3, FASTK, SIRT6, B4GALT7, BAHCC1, CAPN15, RP11-514P8.6, RP4-816N1.8, HAGHL, TMEM121, ZDHHC8, TESK1, TSNAXIP1, CFAP184, BORCS8-MEF2B, IDUA, RP11-434D2.10, ARSA, FBXL14, C11orf68, TOLLIP, GAK,
AOC2, ZBTB12, ZYX, TMEM175, TMEM240, FAM234A, HDAC10, LTB4R2, MYO9B, RUSC2, PEX11G, GMEB2, PAOX, OXLD1, UCN, FAM90A1, NAGLU, TRIM46, MMP25, URAHP, KIAA2013, PGAP6, NHLRC1, FBXL9P, ANO8
